Gene list: regulation of transcription, DNA-templated (GO:0006355)
Species: Caenorhabditis elegans
Database: WormEnrichr library GO Biological Process 2018
Set type: genes annotated to a Gene Ontology biological process

Genes (96):
mys-4, ast-1, saeg-1, elpc-3, Y105C5A.1, dac-1, elpc-4, myrf-1, dve-1, cbp-1, ruvb-1, fkh-10, lin-39, mdt-4, ceh-88, eor-1, elt-3, mys-2, hmg-12, madf-9, madf-3, sox-3, mnat-1, myrf-2, fkh-6,
rcor-1, rsp-6, ZK1127.3, tag-243, phm-2, sox-4, zip-3, ctr-9, ceh-89, lin-1, madf-2, flh-1, T26A8.4, hlh-34, ZK973.9, mdt-6, snfc-5, ruvb-2, sop-2, sox-2, sur-2, arid-1, thoc-1, grh-1, madf-4,
fkh-8, F22G12.4, nono-1, hmg-1.2, sptf-3, feh-1, pros-1, hmg-1.1, lim-4, mes-2, nob-1, spr-4, mys-1, skp-1, flh-2, fkh-2, egrh-2, mab-10, flh-3, unc-4, zip-11, Y56A3A.28, atfs-1, madf-5, egl-13,
lin-9, egrh-1, pha-2, pha-4, madf-8, atf-4, atf-2, crh-1, lsy-12, swsn-2.2, spr-1, let-381, ham-3, svh-5, gtf-2H2C, mdt-8, hlh-30, dpl-1, hbl-1, fkh-9, zip-9
